Organism: Mus musculus
Source: miEAA, GO Annotations indirect mature

microRNAs (7):
- mmu-miR-3085-3p
- mmu-miR-3113-5p
- mmu-miR-362-5p
- mmu-miR-3087-3p
- mmu-miR-3470b
- mmu-miR-1896
- mmu-miR-3064-5p

microRNA set: oxidative phosphorylation (GO:0006119)
